# mir145

Organism: Homo sapiens
Source: Harmonizome dataset GeneRIF Biological Term Annotations
Set type: biological term
Association: gene-biological term associations from literature-supported statements describing functions of genes
Measurement: association by literature curation

Genes (94):
MUC1, MIRLET7D, POU5F1, LINC-ROR, MIR367, MIR132, STAT1, MIR199A1, ADAM17, CD28, ERG, SMAD3, MIR155, MIR224, KRAS, CCN2, YES1, MYC, TP53, LIN28B, IRS1, FSCN1, MIR21, MIR137, MIR205,
MIR192, MIR494, MIR451A, MDM2, MIR1-1, ROCK1, SOX2, CTNNB1, MIR223, MIR182, CTNND1, SOX9, MMP14, TGFB1, RETN, DFFA, MAPK7, HK2, MIR377, CDK6, MIR320A, API5, MIR181B1, RPS6KB1, RTKN,
MIR122, MIRLET7A1, IL1B, TNF, CCND1, MIR34A, NEDD9, SWAP70, EGFR, SPOP, MIR26A1, MYO6, DAB2, BCDIN3D, VEGFA, MIR143, MIR133B, TLR4, ABCA1, SPARC, PAK4, CDH11, MIR1-2, SERPINE1, SP1,
TGFBR2, MIR542, AKT3, MIR145, EPAS1, IGF1R, RPS14, NRAS, NUDT1, HDAC2, ESR1, ABCG2, DDC, MIR543, F11R, KLF4, MIR153-1, POU5F1P4, NFATC1
